Organism: Homo sapiens
Source: Harmonizome dataset KEGG Pathways
Set type: pathway
Association: protein-pathway associations from curated pathways
Measurement: association by literature curation

Genes (22):
- GGPS1 (geranylgeranyl diphosphate synthase 1)
- CYP27B1 (cytochrome P450 family 27 subfamily B member 1)
- GGCX (gamma-glutamyl carboxylase)
- NQO1 (NAD(P)H quinone dehydrogenase 1)
- MVK (mevalonate kinase)
- EBP (EBP cholestenol delta-isomerase)
- NSDHL (NAD(P) dependent 3-beta-hydroxysteroid dehydrogenase NSDHL)
- TM7SF2 (transmembrane 7 superfamily member 2)
- FDPS (farnesyl diphosphate synthase)
- IDI1 (isopentenyl-diphosphate delta isomerase 1)
- IDI2 (isopentenyl-diphosphate delta isomerase 2)
- DHCR24 (24-dehydrocholesterol reductase)
- HMGCR (3-hydroxy-3-methylglutaryl-CoA reductase)
- CYP51A1 (cytochrome P450 family 51 subfamily A member 1)
- LSS (lanosterol synthase)
- FDFT1 (farnesyl-diphosphate farnesyltransferase 1)
- VKORC1 (vitamin K epoxide reductase complex subunit 1)
- HSD17B7 (hydroxysteroid 17-beta dehydrogenase 7)
- DHCR7 (7-dehydrocholesterol reductase)
- MVD (mevalonate diphosphate decarboxylase)
- SQLE (squalene epoxidase)
- PMVK (phosphomevalonate kinase)

Gene set: biosynthesis of steroids
